positive regulation of chromatin binding
Homo sapiens, Harmonizome dataset GO Biological Process Annotations 2025

Any process that increases the frequency, rate or extent of chromatin binding. Chromatin binding is the selective interaction with chromatin, the network of fibers of DNA, protein, and sometimes RNA, that make up the chromosomes of the eukaryotic nucleus during interphase. (Gene Ontology, GO_0035563)

Link: http://amigo.geneontology.org/amigo/term/GO:0035563
Set type: biological process
Association: gene-biological process associations from curated gene annotations
Measurement: association by literature curation

Genes (8):
ZNF618, GMNN, KDM4D, CDT1, DDX11, DTX3L, PARP9, MED25
